chromosome 1q41-q42 deletion syndrome
Caenorhabditis elegans, Alliance of Genome Resources disease annotations

A chromosomal deletion syndrome that has material basis in deletion of the chromosome 1q41-q42 region.

Identifier: DOID:0060412
Synonyms: 1q41-q42 microdeletion syndrome; 1q41q42 microdeletion syndrome
Parent terms: is a autosomal genetic disease; is a chromosomal deletion syndrome; is a holoprosencephaly
Evidence codes: IEA electronic annotation

Associated genes (1):
- ape-1 (Apoptotic enhancer 1 protein): implicated via orthology, IEA based on Trp53bp2 (Mmu)
